Organism: Homo sapiens
Source: Alliance of Genome Resources disease annotations
Evidence codes: IAGP association of genotype and phenotype; IDA direct assay; IEA electronic annotation; IEP expression pattern; IMP mutant phenotype

Associated genes (33):
- F3 (coagulation factor III, tissue factor): marker, IEP PMID:15795541
- GSTM1 (glutathione S-transferase mu 1): implicated, IAGP PMID:24840051
- TNF (tumor necrosis factor): marker, IEP PMID:8140855
- NOS3 (nitric oxide synthase 3): implicated, IAGP PMID:25263931; IAGP PMID:24088668
- HBG2 (hemoglobin subunit gamma 2): implicated, IAGP PMID:2432426
- NPPB (natriuretic peptide B): marker, IEP PMID:21689089
- HBA2 (hemoglobin subunit alpha 2): marker, IEP PMID:6196966
- ACKR1 (atypical chemokine receptor 1 (Duffy blood group)): implicated, IAGP PMID:18248572
- CD36 (CD36 molecule (CD36 blood group)): marker, IEP PMID:18322255
- HK1 (hexokinase 1): marker, IEP PMID:5686464
- TGFB1 (transforming growth factor beta 1): marker, IEP PMID:26928604
- SLC4A1 (solute carrier family 4 member 1 (Diego blood group)): implicated, IDA PMID:23643401
- GCH1 (GTP cyclohydrolase 1): implicated, IAGP PMID:24136375
- CD40LG (CD40 ligand): marker, IEP PMID:24368019
- PGF (placental growth factor): marker, IEP PMID:20040765
- BCL11A (BCL11 transcription factor A): implicated, IDA PMID:22360576; IAGP PMID:18667698
- APOB (apolipoprotein B): implicated, IDA PMID:24035168
- PECAM1 (platelet and endothelial cell adhesion molecule 1): marker, IEP PMID:20306667
- GPX1 (glutathione peroxidase 1): implicated, IDA PMID:20846340; IDA PMID:19951064
- HLA-DQB1 (major histocompatibility complex, class II, DQ beta 1): implicated, IAGP PMID:19254255
- HMOX1 (heme oxygenase 1): implicated via orthology, IEA based on Hmox1 (Rno) | marker, IEP PMID:11238038
- HMBS (hydroxymethylbilane synthase): implicated, IDA PMID:900140
- PON1 (paraoxonase 1): marker, IEP PMID:24508012
- CYP2C19 (cytochrome P450 family 2 subfamily C member 19): implicated, IAGP PMID:20831548
- ALAD (aminolevulinate dehydratase): implicated, IDA PMID:900140
- MTHFR (methylenetetrahydrofolate reductase): implicated, IAGP PMID:22924497
- CFB (complement factor B): marker, IEP PMID:10440069 | implicated, IDA PMID:12793071
- F2 (coagulation factor II, thrombin): marker, IEP PMID:8191393
- MBL2 (mannose binding lectin 2): implicated, IAGP PMID:20172753
- GSTT1 (glutathione S-transferase theta 1): implicated, IAGP PMID:23590899; IAGP PMID:23049400
- C3 (complement C3): implicated, IDA PMID:7554454 | marker, IEP PMID:3896597
- HBE1 (hemoglobin subunit epsilon 1): implicated, IMP PMID:12124399; IAGP PMID:23409025
- SPTA1 (spectrin alpha, erythrocytic 1): implicated via orthology, IEA based on Spta1 (Mmu)

Shown not to apply (1):
- MTHFR : not implicated, IAGP PMID:20113291; IAGP PMID:22924497

Further genes annotated to more specific terms (3):
- CTTN (cortactin)
- HBB (hemoglobin subunit beta)
- VEGFA (vascular endothelial growth factor A)

Disease: sickle cell anemia
A sickle cell disease that is characterized by the replacement of both of the beta-globin subunits in hemoglobin with hemoglobin S, resulting in a low number of red blood cells, repeated infections, and periodic episodes of pain.
Identifier: DOID:10923
Synonyms: drepanocytosis; HbS disease; HbSS disease; Hb-SS disease without crisis; hemoglobin S disease; hemoglobin S diseases
Parent terms: is a autosomal recessive disease; is a sickle cell disease
Child terms with annotated genes: acute chest syndrome (7)
